Organism: Homo sapiens
Source: Harmonizome dataset Pathway Commons Protein-Protein Interactions
Set type: interacting protein
Association: protein-protein associations from low-throughput or high-throughput protein-protein interaction data
Measurement: association by data aggregation

Genes (68):
AHCY, AKAP9, ALMS1, ANAPC1, ANKZF1, ANXA6, APP, ARHGEF12, ARRB2, BAZ1A, BICD2, CARM1, CHRAC1, CPSF2, DIAPH1, DOHH, DOK1, DR1, DRAP1, EIF3A, EIF3B, EIF3C, EIF3D, EIF3E, EIF3F,
EIF3H, EIF3K, EIF3L, EIF3M, EML3, EPPK1, FKBP4, FLAD1, FLCN, FNIP1, FOXC1, GAK, GOLGA1, HERC2, HNF4A, IFT122, LIMD1, MCL1, MCM4, MSH2, NANS, NFAT5, NFU1, OSBPL3, OSBPL6,
PARP4, POLE, POLE2, POLE4, PUM2, RAD17, SARS1, SF3A3, SMARCA5, SMG6, SUMO2, TRPS1, UBC, UBR4, VBP1, XRCC5, YEATS2, ZNRD2

Gene list: POLE3
polymerase (DNA directed), epsilon 3, accessory subunit. POLE3 is a histone-fold protein that interacts with other histone-fold proteins to bind DNA in a sequence-independent manner. These histone-fold protein dimers combine within larger enzymatic complexes for DNA transcription, replication, and packaging.[supplied by OMIM, Apr 2004] (NCBI Entrez Gene Database, 54107)
Link: http://www.ncbi.nlm.nih.gov/gene/54107
